PAK5 (p21 (RAC1) activated kinase 5)
Homo sapiens, KEA3, prePPI library

Content: binding partners predicted by PrePPI

Interacting proteins (360):
ABL1, ABL2, ACAP2, ACVR1, ACVR1C, AKT1, AKT2, ALK, AMHR2, ANKK1, ANKMY2, ANKRD13C, ANKRD33, ANKRD34B, ANKRD37, ANKRD65, ANKRD9, ANKS4B, AP2S1, APC, APP, ARAF, ARL10, ARMC7, ARRB2,
ASB10, ASB12, ASB16, ASB18, ASPG, ASZ1, ATM, ATPAF2, AURKA, BAD, BAG3, BAG4, BARD1, BARHL1, BCAS3, BCL3, BMPR1B, BMX, BRAF, BRSK1, BRSK2, BRWD1, BTK, BTRC, CACNA1A,
CAMK1, CAMK2A, CAMK2B, CAMKK1, CAMKK2, CAMKV, CAMTA1, CARD9, CASP3, CCDC59, CCNB1, CCND1, CCND2, CCND3, CCNE1, CCNF, CCNG1, CCNK, CCNP, CCNQ, CCNT1, CCNY, CDC42, CDC42BPA, CDK1,
CDK11A, CDK11B, CDK2, CDK4, CDK5, CDK5R1, CDK5R2, CDK6, CDK7, CDK8, CDK9, CDKN2A, CDKN2D, CHEK1, CLIP3, CLK1, CNPPD1, CNTD1, CRBN, CSNK1A1, CSNK1D, CSNK1E, CSNK2A1, CSNK2A2, CSNK2A3,
CTNNB1, CUL3, DAPK1, DAPK2, DAPK3, DCAF12L1, DCLK1, DLX5, DMPK, DNAI2, DYRK1A, DYRK1B, DZANK1, EGFR, EMD, EP300, EPHA10, EPHA3, EPHA4, EPHA8, EPHB1, EPHB2, EPHB6, ERBB2, ERBB3,
ERBB4, ERN2, ESPN, ESPNL, ESR1, EXOSC1, FGFR1, FGFR2, FGFR3, FHL3, FOXO1, FYN, GCC1, GNAI2, GNB1, GRK1, GRK2, GRK5, GSK3A, GSK3B, GUCY2F, HDAC1, HIPK2, HIPK4, HRAS,
IGF1R, IKBKB, IKBKE, ILK, INKA1, INSRR, IRAK1, ITK, ITSN1, JAK1, JAK2, JAK3, KALRN, KCNH8, KIT, KRAS, KSR1, KSR2, LATS1, LATS2, LENG1, LHX5, LIMK1, LIMK2, LYN,
LZTS2, MAP2K1, MAP2K2, MAP2K7, MAP3K1, MAP3K10, MAP3K11, MAP3K12, MAP3K14, MAP3K15, MAP3K2, MAP3K3, MAP3K4, MAP3K5, MAP3K6, MAP3K7, MAP4K1, MAPK1, MAPK10, MAPK11, MAPK12, MAPK14, MAPK15, MAPK3, MAPK4,
MAPK6, MAPK8, MAPK8IP1, MAPK8IP2, MAPKAPK2, MAPKAPK5, MARK1, MARK2, MARK3, MARK4, MAST1, MATK, MIB2, MINK1, MOS, MSX1, NEK2, NEK6, NEK9, NFKBIA, NFKBID, NKX2-6, NOTCH1, NOTCH2, NOTCH4,
NRAS, NRBP1, NRBP2, NTRK1, NTRK2, NUAK2, NWD2, OXSR1, PAK1, PAK2, PAK3, PAK4, PAK5, PAK6, PAN2, PDLIM7, PDPK1, PHACTR3, PHIP, PHKG1, PHKG2, PIK3R2, PKM, PKN1, PKN3,
PLA2G6, PLCG2, PLK1, PLK3, PLK5, PNCK, PPP1R12C, PPP1R16A, PPP1R27, PRKAA1, PRKACA, PRKACB, PRKACG, PRKAR1B, PRKAR2A, PRKCA, PRKCB, PRKCD, PRKCE, PRKCG, PRKCH, PRKCI, PRKCQ, PRKCZ, PRKD1,
PRKG1, PRKG2, PROP1, PRP4K, PSKH2, PSMF1, PTK2, PTK2B, RAC1, RAD23A, RAD23B, RAF1, RASA1, RBBP4, RBL1, RBM27, RET, RHOA, RIPK1, RIPK2, ROCK1, RPA3, RPS6KA4, RPS6KA6, RPS6KB1,
RPS6KL1, S100A7, S100A9, SBK1, SCYL2, SEPTIN4, SFN, SGK3, SH2B2, SIN3A, SIRT1, SMAD3, SNCA, SOCS3, SORBS3, SPEG, SPOPL, SQSTM1, SRC, SRPK2, SRPK3, STAT1, STK11, STK16, STK17A,
STK25, STK3, STK32C, STK38, STK4, TAOK1, TAOK2, TAOK3, TBL1Y, TGFBR1, TNIK, TNK2, TNKS, TNNI3K, TRAF6, TRIB1, TRIB3, TSSK1B, TSSK2, TSSK6, TTBK1, TUBGCP4, UBE2I, ULK2, USH1G,
UXT, VRK2, WDFY1, WDFY2, WNK2, YWHAB, YWHAE, YWHAG, YWHAQ, YWHAZ
